Compound: kainate
Organism: Homo sapiens
Source: Probes & Drugs

Targets (4):
- MAPK1 (mitogen-activated protein kinase 1): biochemical pActivity 4.8
- GRIK4 (glutamate ionotropic receptor kainate type subunit 4): biochemical pActivity 8.64
- GRIA3 (glutamate ionotropic receptor AMPA type subunit 3): biochemical pActivity 5.34
- GRIK1 (glutamate ionotropic receptor kainate type subunit 1): biochemical pActivity 8.66
